Gene set: TG(20:4(8Z,11Z,14Z,17Z)/20:2n6/20:4(8Z,11Z,14Z,17Z))
Species: Homo sapiens
Database: Harmonizome dataset HMDB Metabolites of Enzymes
Link: http://www.hmdb.ca/metabolites/HMDB55621
Set type: metabolite
Association: protein-metabolite associations by manual literature curation
Measurement: association by literature curation

Genes (34):
APOE, DGAT1, CES1, CPT2, CD36, PNLIPRP1, APOA1, MTTP, LIPF, PNPLA4, PNPLA3, PNLIPRP2, DGAT2, CETP, LIPE, APOA4, P4HB, SLC27A1, PLB1, APOA5, MOGAT2, LIPA, LIPG, APOC3, MOGAT3,
CEL, MOGAT1, LPL, APOB, LIPC, CPT1B, CPT1A, MGLL, PNLIP
